Organism: Macaca mulatta
Source: Gene Ontology annotations
Aspect: molecular function
Evidence codes: IEA electronic annotation

Genes annotated directly (1):
- MFSD1 (major facilitator superfamily domain containing 1): enables, IEA

GO term: dipeptide uniporter activity
Catalysis of the transport of a dipeptide across a membrane; transport is independent of the movement of any other molecular species.
Identifier: GO:0160178
Parent terms: is a uniporter activity; is a dipeptide transmembrane transporter activity
